Wnt signaling pathway planar cell polarity pathway
Homo sapiens, miEAA, miRPathDB GO Biological process mature

microRNAs (9):
hsa-miR-199a-5p, hsa-miR-221-3p, hsa-miR-31-5p, hsa-miR-324-5p, hsa-miR-331-3p, hsa-miR-487b-3p, hsa-miR-574-3p, hsa-miR-744-5p, hsa-miR-92a-3p
